Organism: Saccharomyces cerevisiae S288C
Source: Gene Ontology annotations
Aspect: molecular function
Evidence codes: IDA direct assay

Genes annotated directly (1):
- OAC1 (Oac1p): enables, IDA PMID:18682385

GO term: isopropylmalate transmembrane transporter activity
Enables the transfer of isopropylmalate from one side of a membrane to the other.
Identifier: GO:0034658
Parent terms: is a dicarboxylic acid transmembrane transporter activity
